GO term: bile acid:sodium symporter activity
Species: Homo sapiens
Database: Gene Ontology annotations
Description: Enables the transfer of a solute or solutes from one side of a membrane to the other according to the reaction: bile acid(out) + Na+(out) = bile acid(in) + Na+(in).
Identifier: GO:0008508
Synonyms: sodium/bile acid symporter activity
Parent terms: is a organic acid:sodium symporter activity; is a bile acid transmembrane transporter activity; is a secondary active monocarboxylate transmembrane transporter activity
Aspect: molecular function
Evidence codes: IBA biological aspect of ancestor; IEA electronic annotation; IMP mutant phenotype; TAS traceable author statement

Genes annotated directly (5):
- SLC10A3 (solute carrier family 10 member 3): enables, IBA
- SLC10A6 (solute carrier family 10 member 6): enables, TAS; IBA
- SLC10A5 (solute carrier family 10 member 5): enables, IBA
- SLC10A1 (solute carrier family 10 member 1): enables, TAS PMID:8132774; TAS; IBA; IEA
- SLC10A2 (solute carrier family 10 member 2): enables, TAS PMID:9109432; TAS; IBA

Shown not to apply (1):
- SLC10A4 (solute carrier family 10 member 4): enables, IMP PMID:23589386
